# developmental delay with short stature, dysmorphic facial features, and sparse hair

Organism: Homo sapiens
Source: GenCC gene-disease validity submissions

Genes (1):
- DPH1 (diphthamide biosynthesis 1): definitive (autosomal recessive, ClinGen) PMID:15485916 PMID:24895408

Identifier: MONDO:0031632
